8-oxo-7,8-dihydrodeoxyguanosine triphosphate pyrophosphatase activity
Aspergillus nidulans FGSC A4, Gene Ontology annotations

Catalysis of the reaction: 8-oxo-7,8-dihydrodeoxyguanosine-triphosphate (8-oxo-dGTP) + H2O = 8-oxo-7,8-dihydrodeoxyguanosine phosphate (8-oxo-dGMP) + diphosphate. 8-oxo-dGTP is the oxidised form of the free guanine nucleotide and can act as a potent mutagenic substrate for DNA synthesis causing transversion mutations. 8-oxo-dGTPase hydrolyses 8-oxo-dGTP to its monophosphate form to prevent the misincorporation of 8-oxo-dGTP into cellular DNA.

Identifier: GO:0035539
Synonyms: 8-oxo-7,8-dihydro-2'-deoxyguanosine 5'-triphosphate pyrophosphohydrolase activity; 8-oxo-7,8-dihydro-deoxyguanosine triphosphate pyrophosphatase activity; 8-oxo-7,8-dihydrodeoxyguanosine triphosphatase activity; 8-oxo-dGTP pyrophosphohydrolase activity; 8-oxo-dGTPase activity
Parent terms: is a nucleoside triphosphate diphosphatase activity
Aspect: molecular function
Evidence codes: IBA biological aspect of ancestor

Genes annotated directly (1):
- ANIA_01202 (protein ndxA): enables, IBA
